# glycogen storage disease V

Organism: Drosophila melanogaster
Source: Alliance of Genome Resources disease annotations
Evidence codes: IEA electronic annotation

A glycogen storage disease that is characterized by onset of exercise intolerance and muscle cramps in childhood or adolescence and that has material basis in homozygous or compound heterozygous mutation in the PYGM gene, which encodes muscle glycogen phosphorylase, on chromosome 11q13.

Associated genes (2):
- Glyp (Glycogen phosphorylase): implicated via orthology, IEA based on PYGM (Hsa), Pygm (Mmu)
- sima (similar): implicated via orthology, IEA based on Hif1a (Mmu)

Identifier: DOID:2746
Synonyms: glycogenosis 5; glycogen storage disease 5; Glycogen Storage Disease Type 5; glycogen storage disease type V; GSD5; GSD V
Parent terms: is a autosomal recessive disease; is a glycogen storage disease
